MAP1LC3A (Homo sapiens): relations recorded in MSigDB transcription factor motif sets

MAP1LC3A has its expression controlled by AR; ATF1; ATF2; ATF3; ATF4; CBFA2T2; CBFA2T3; CREB1; E4F1; ESR1; JUN; OR5I1; PAX4; RUNX1; RUNX2; RXRB; TFAP2A; TP53.